disease of anatomical entity
Rattus norvegicus, Alliance of Genome Resources disease annotations

A disease that manifests in a defined anatomical structure.

Identifier: DOID:7
Parent terms: is a disease
Child terms with annotated genes: thoracic disease (2670); cardiovascular system disease (2647); reproductive system disease (1300); integumentary system disease (1467); musculoskeletal system disease (2879); endocrine system disease (2669); immune system disease (1799); hematopoietic system disease (1059); gastrointestinal system disease (2514); nervous system disease (6423); Skin and Connective Tissue Diseases (2664); Immune & Inflammatory Diseases (2180); Hemic and Lymphatic Diseases (1361); Urogenital Diseases (2348)
Further genes annotated only to more specific terms: 8472
Evidence codes: IDA direct assay; IEA electronic annotation; IEP expression pattern; IMP mutant phenotype

Associated genes (102):
- Hp (haptoglobin): marker, IEP PMID:12669191
- Irf6 (interferon regulatory factor 6): implicated via orthology, IEA based on IRF6 (Hsa)
- Cxcl1 (C-X-C motif chemokine ligand 1): marker, IEP PMID:8833037 | implicated, IDA PMID:19497959
- Cyp1a1 (cytochrome P450, family 1, subfamily a, polypeptide 1): marker, IEP PMID:16006567
- Tnfrsf11a (TNF receptor superfamily member 11A): marker via orthology, IEA based on TNFRSF11A (Hsa)
- Il1rn (interleukin 1 receptor antagonist): marker, IEP PMID:15050649
- Tnfrsf1b (TNF receptor superfamily member 1B): implicated via orthology, IEA based on TNFRSF1B (Hsa)
- Pdgfb (platelet derived growth factor subunit B): marker via orthology, IEA based on PDGFB (Hsa)
- Ctla4 (cytotoxic T-lymphocyte-associated protein 4): marker via orthology, IEA based on CTLA4 (Hsa)
- F3 (coagulation factor III, tissue factor): marker, IEP PMID:25772383
- Pgf (placental growth factor): implicated via orthology, IEA based on PGF (Hsa) | marker via orthology, IEA based on PGF (Hsa)
- Ptger4 (prostaglandin E receptor 4): implicated, IMP PMID:18498708
- Il6 (interleukin 6): implicated, IDA PMID:25319517
- Il15 (interleukin 15): marker, IEP PMID:12572774
- Il10 (interleukin 10): marker via orthology, IEA based on IL10 (Hsa) | marker, IEP PMID:23861957
- Ntrk2 (neurotrophic receptor tyrosine kinase 2): marker, IEP PMID:21958434
- Pomc (proopiomelanocortin): marker, IEP PMID:27837406 | marker via orthology, IEA based on POMC (Hsa)
- S100b (S100 calcium binding protein B): marker via orthology, IEA based on S100B (Hsa)
- Cx3cr1 (C-X3-C motif chemokine receptor 1): marker, IEP PMID:23110394
- Pla2g7 (phospholipase A2 group VII): marker via orthology, IEA based on PLA2G7 (Hsa)
- Tnf (tumor necrosis factor): marker, IEP PMID:25706245; IEP PMID:26069367
- Sdc1 (syndecan 1): implicated via orthology, IEA based on SDC1 (Hsa) | implicated, IDA PMID:14704229
- Npff (neuropeptide FF-amide peptide precursor): marker, IEP PMID:10220558
- Acss2 (acyl-CoA synthetase short-chain family member 2): marker via orthology, IEA based on ACSS2 (Hsa)
- Bdkrb2 (bradykinin receptor B2): implicated, IMP PMID:7791078
- Cxcr2 (C-X-C motif chemokine receptor 2): implicated, IMP PMID:15516486
- Cyp3a62 (cytochrome P450, family 3, subfamily a, polypeptide 62): marker via orthology, IEA based on CYP3A4 (Hsa)
- Tac1 (tachykinin, precursor 1): marker, IEP PMID:18053315
- Fgf2 (fibroblast growth factor 2): marker, IEP PMID:19474406
- Ccl5 (C-C motif chemokine ligand 5): marker, IEP PMID:17164972
- Wnt4 (Wnt family member 4): implicated via orthology, IEA based on WNT4 (Hsa)
- Muc2 (mucin 2, oligomeric mucus/gel-forming): marker, IEP PMID:15980276
- Ccr5 (C-C motif chemokine receptor 5): marker, IEP PMID:16320322
- Serpinc1 (serpin family C member 1): marker, IEP PMID:17850787 | implicated via orthology, IEA based on SERPINC1 (Hsa)
- Cyp3a23-3a1 (cytochrome P450, family 3, subfamily a, polypeptide 23-polypeptide 1): marker, IEP PMID:15771231
- Hoxa13 (homeo box A13): implicated via orthology, IEA based on HOXA13 (Hsa)
- Aif1 (allograft inflammatory factor 1): marker, IEP PMID:19020040
- Cyp3a2 (cytochrome P450, family 3, subfamily a, polypeptide 2): marker via orthology, IEA based on CYP3A4 (Hsa)
- Crp (C-reactive protein): marker, IEP PMID:19917410
- Apoa4 (apolipoprotein A4): marker, IEP PMID:10892728
- Alox5ap (arachidonate 5-lipoxygenase activating protein): implicated, IMP PMID:19749079
- Ccl2 (C-C motif chemokine ligand 2): marker, IEP PMID:20921064
- Pcsk1 (proprotein convertase subtilisin/kexin type 1): marker, IEP PMID:14630714; IEP PMID:27837406
- Pdpn (podoplanin): marker, IEP PMID:15849211
- Acsl3 (acyl-CoA synthetase long-chain family member 3): marker, IEP PMID:14622223
- S100a8 (S100 calcium binding protein A8): marker, IEP PMID:15221771
- Spink1 (serine peptidase inhibitor, Kazal type 1): marker, IEP PMID:7526044
- Pax4 (paired box 4): implicated via orthology, IEA based on vab-3 (Cel)
- Anxa1 (annexin A1): marker, IEP PMID:11005211
- Ager (advanced glycosylation end product-specific receptor): marker via orthology, IEA based on AGER (Hsa)
- Egfr (epidermal growth factor receptor): implicated, IMP PMID:22824323
- Pik3cg (phosphatidylinositol-4,5-bisphosphate 3-kinase, catalytic subunit gamma): implicated, IMP PMID:17526805
- Klk1 (kallikrein 1): implicated, IDA PMID:17015177
- Ngf (nerve growth factor): marker, IEP PMID:19200610
- Acsl6 (acyl-CoA synthetase long-chain family member 6): marker, IEP PMID:14622223
- Il1b (interleukin 1 beta): implicated, IDA PMID:22994521 | marker, IEP PMID:15050649; IEP PMID:17676395; IEP PMID:25706245; 1 more
- Bdnf (brain-derived neurotrophic factor): marker, IEP PMID:20223282
- Ptgs2 (prostaglandin-endoperoxide synthase 2): implicated, IMP PMID:17701021; IMP PMID:18266613; IMP PMID:18435714
- F11r (F11 receptor): marker, IEP PMID:17007822
- Icam1 (intercellular adhesion molecule 1): implicated, IDA PMID:20600813 | marker, IEP PMID:20980457
- Tlr6 (toll-like receptor 6): implicated, IDA PMID:16154916
- A2m (alpha-2-macroglobulin): marker, IEP PMID:6202298
- Pde5a (phosphodiesterase 5A): implicated, IMP PMID:19129291
- Vdr (vitamin D receptor): implicated via orthology, IEA based on VDR (Hsa)
- Cysltr1 (cysteinyl leukotriene receptor 1): implicated via orthology, IEA based on CYSLTR1 (Hsa)
- Agtr2 (angiotensin II receptor, type 2): implicated via orthology, IEA based on AGTR2 (Hsa)
- Npy5r (neuropeptide Y receptor Y5): implicated, IDA PMID:12161018
- Pax6 (paired box 6): implicated via orthology, IEA based on vab-3 (Cel)
- Akap12 (A-kinase anchoring protein 12): marker, IEP PMID:24623461
- Cxcl3 (C-X-C motif chemokine ligand 3): marker, IEP PMID:8833037
- Fgg (fibrinogen gamma chain): marker, IEP PMID:11490095
- Calca (calcitonin-related polypeptide alpha): marker, IEP PMID:21958434
- Tacr1 (tachykinin receptor 1): implicated, IMP PMID:18053315
- Ptges (prostaglandin E synthase): marker, IEP PMID:15044444
- Cdk5 (cyclin-dependent kinase 5): implicated, IDA PMID:16407116
- Serping1 (serpin family G member 1): implicated via orthology, IEA based on SERPING1 (Hsa)
- Pparg (peroxisome proliferator-activated receptor gamma): implicated, IMP PMID:18455351; IMP PMID:18479673
- Thbd (thrombomodulin): implicated via orthology, IEA based on THBD (Hsa)
- Adora1 (adenosine A1 receptor): implicated, IDA PMID:2167912
- Alox5 (arachidonate 5-lipoxygenase): implicated, IMP PMID:1386887
- Acsl4 (acyl-CoA synthetase long-chain family member 4): marker, IEP PMID:14622223
- Mtor (mechanistic target of rapamycin kinase): implicated, IMP PMID:23211629
- Il1a (interleukin 1 alpha): implicated via orthology, IEA based on IL1A (Hsa)
- Cebpb (CCAAT/enhancer binding protein beta): marker via orthology, IEA based on CEBPB (Hsa)
- Tfam (transcription factor A, mitochondrial): implicated, IDA PMID:22469910
- Tlr2 (toll-like receptor 2): marker via orthology, IEA based on TLR2 (Hsa) | implicated, IDA PMID:16154916
- Tacr3 (tachykinin receptor 3): marker, IEP PMID:10891623
- Pla2g4a (phospholipase A2 group 4A): implicated, IMP PMID:17305324
- Kcnk2 (potassium two pore domain channel subfamily K member 2): marker, IEP PMID:22273507
- Cabs1 (calcium binding protein, spermatid associated 1): implicated via orthology, IEA based on CABS1 (Hsa)
- Lst1 (leukocyte specific transcript 1): marker via orthology, IEA based on LST1 (Hsa)
- Trpv1 (transient receptor potential cation channel, subfamily V, member 1): marker, IEP PMID:21958434
- Serpinf1 (serpin family F member 1): implicated via orthology, IEA based on SERPINF1 (Hsa)
- Plau (plasminogen activator, urokinase): marker via orthology, IEA based on PLAU (Hsa)
- Camk2a (calcium/calmodulin-dependent protein kinase II alpha): marker, IEP PMID:12176168
- Ambp (alpha-1-microglobulin/bikunin precursor): marker via orthology, IEA based on AMBP (Hsa)
- Mki67 (marker of proliferation Ki-67): marker via orthology, IEA based on MKI67 (Hsa)
- Cyp3a9 (cytochrome P450, family 3, subfamily a, polypeptide 9): marker via orthology, IEA based on CYP3A4 (Hsa)
- Mif (macrophage migration inhibitory factor): implicated, IDA PMID:16455830
- Tnfaip6 (TNF alpha induced protein 6): implicated via orthology, IEA based on TNFAIP6 (Hsa)
- Pcsk2 (proprotein convertase subtilisin/kexin type 2): marker, IEP PMID:14630714; IEP PMID:27837406
- Oprm1 (opioid receptor, mu 1): marker, IEP PMID:19298846
